microRNA set: JUN kinase activity
Species: Homo sapiens
Database: miEAA, miRPathDB GO Molecular function mature

microRNAs (9):
hsa-miR-892b, hsa-miR-21-5p, hsa-miR-493-3p, hsa-miR-221-3p, hsa-miR-203a-3p, hsa-let-7c-3p, hsa-miR-196b-3p, hsa-miR-125a-5p, hsa-miR-199a-5p
